microRNA set: cellular response to potassium ion (GO:0035865)
Species: Rattus norvegicus
Database: miEAA, GO Annotations indirect mature

microRNAs (8):
rno-let-7d-5p, rno-miR-1-3p, rno-miR-10b-5p, rno-miR-124-3p, rno-miR-132-3p, rno-miR-134-5p, rno-miR-206-3p, rno-miR-376b-5p
